Organism: Homo sapiens
Source: KEA3, GTEx.coexp library
Content: genes co-expressed with the kinase across GTEx samples

Co-expressed genes (300):
ABCG4, ABLIM1, ACAP3, ACTL6B, ADAM11, ADAM22, ADAMTS18, ADD2, ADGRL1, AJM1, AKAIN1, ALS2, AMER3, ANK3, ANKS6, AP3B2, ARHGEF33, ARK2C, ARVCF, ATP2B2, ATP6V1G2, B4GALNT1, BARHL1, BARHL2, BEND6,
BRICD5, BSN, C14orf132, C20orf204, C2CD5, CA10, CACNA1A, CACNA1B, CACNB4, CACNG2, CADM3, CADPS2, CALN1, CAMK2B, CAMK4, CARMIL3, CBLN1, CBLN3, CCDC175, CCDC177, CCNP, CDH10, CDH15, CDH18, CDH22,
CELSR3, CERS5, CHD7, CHN2, CKMT1B, CLK4, CLSTN1, CLSTN3, CLVS2, CNKSR2, CNPY1, CNTN6, COL13A1, COL27A1, CPLX2, CPLX4, CPNE9, CROCCP3, CRTAM, CRTC1, DAB2IP, DGCR5, DIRAS2, DISP2, DNM1,
ELAVL3, EN2, ENO2, EPB41, ETV1, FAM131B, FAM131C, FAM241B, FAT2, FBXO44, FGF17, FGF3, FGF9, FSTL5, GABRA6, GABRB2, GABRD, GACAT2, GALNT9, GAS7, GLCE, GNG13, GOLGA7B, GPR137C, GPR158,
GPR162, GPR83, GRAMD1B, GRIA4, GRID2, GRIK2, GRIN2C, GRIPAP1, GRM1, GRM4, HECTD4, HPCAL1, HTR5A, HTR5A-AS1, IGDCC3, IGLON5, IGSF21, IQSEC3, KCNA1, KCNAB3, KCNC1, KCND2, KCNJ3, KCNK1, KCNK9,
KCNT1, KCTD2, KCTD8, KIAA0087, KIAA0513, KLC2, KLHL3, KRTAP5-AS1, L1CAM, LCN8, LINC00304, LINC01772, LINC02010, LINC02054, LINC02552, LINC02693, LRRC74BNL, LZTS3, MAB21L1, MADD, MAGEE2, MAP3K12, MAPK8IP3, MAST1, MCF2L,
MDGA1, MEGF11, MICAL2, MIR124-1HG, MKRN2OS, MMP24, MORN1, MTCL1, MTCL2, MYT1, NDRG3, NDRG4, NDUFA6-DT, NEUROD1, NEUROD2, NMNAT2, NPFFR1, NPTX1, NREP, NRXN2, NRXN3, OIP5-AS1, OPCML, OR1F1, OTX2,
PAK5, PAX6, PAXIP1, PCDHA11, PCDHA5, PCDHA8, PCDHGC4, PCLO, PDZD7, PHEX-AS1, PISD, PKD1, PKIB, PLEKHD1, PLK5, POLB, POLR3F, PPFIA4, PPIP5K1, PPM1H, PPP2R5B, PRCD, PRKCZ-AS1, PRR35, PRRT2,
PSD3, PTPN4, PTPRR, PURG, PVALEF, RAB26, RAB37, RASGEF1C, RASGRF1, RBFOX3, RELN, RGS11, RHBDL1, RIMS1, RIT2, RNF112, RPAP2, RTN4R, SAMD14, SBK1, SCN2A, SCRT2, SEZ6, SFI1, SH3GL2,
SHF, SHISA8, SKOR1, SLC12A5, SLC1A6, SLC22A31, SLC35F4, SLC6A7, SLC8A2, SNAP25, SNAP91, SPHKAP, SPOCK2, SPTAN1, SPTBN4, SRGAP3, SRRM3, SRRM4, SSPOP, STARD4-AS1, STRC, STRCP1, STX1B, STXBP1, STXBP5L,
SV2B, SYNE1, SYNGR1, SYT12, SYT2, SYT4, TFAP2E, TIAM1, TLE2, TLX3, TMC2, TMEM132E, TMEM145, TMEM151B, TMEM178A, TMEM229B, TMEM266, TNFRSF25, TRANK1, TRIM11, TRIM3, TRIM46, TRIM67, TRIM9, TRMT9B,
TRPM3, TUBB4A, UBAP1L, UBASH3B, UNC80, UNCX, VAX2, VPS53, VSX1, VWC2, WSCD2, XKR7, YPEL4, ZBTB18, ZFYVE28, ZIC1, ZIC2, ZIC3, ZIC4, ZIC5, ZNF30, ZNF382, ZNF521, ZNF702P, ZP2

Kinase: CAMKK2 (calcium/calmodulin dependent protein kinase kinase 2)
